# response to xenobiotic stimulus

Organism: Xenopus tropicalis
Source: Gene Ontology annotations
Aspect: biological process
Evidence codes: IBA biological aspect of ancestor; IEA electronic annotation

Any process that results in a change in state or activity of a cell or an organism (in terms of movement, secretion, enzyme production, gene expression, etc.) as a result of a stimulus from a xenobiotic, a compound foreign to the organism exposed to it. It may be synthesized by another organism (like ampicilin) or it can be a synthetic chemical.

Genes annotated directly (3):
- ahr (aryl hydrocarbon receptor): acts upstream of or within, IEA
- ahrr (aryl-hydrocarbon receptor repressor): acts upstream of or within, IEA
- htr2a (5-hydroxytryptamine (serotonin) receptor 2A, G protein-coupled): involved in, IBA

Further genes annotated to more specific terms (74):
acaa1, as3mt, as3mt.2, cyp2a13l, cyp2a6.2, cyp2a6.3, cyp2a6.4, cyp2a6.5, cyp2a6.6, cyp2a6.7, cyp2a6.8, cyp2ac1, cyp2b6, cyp2c19, cyp2c37, cyp2c8, cyp2c8.2, cyp2c8l, cyp2d6, cyp2e1.2, cyp2f1, cyp2f1.2, cyp2f1l, cyp2g1, cyp2j2,
cyp2j6, cyp2j6l, cyp2k1.3, cyp2k1.7, cyp2k1.8, cyp2k4, cyp2k4.4, cyp2k6.2, cyp2k6.3, cyp2r1, cyp2u1, cyp2w1, cyp2w1l, fmo1, fmo2, LOC100036663, LOC100145285, LOC100145323, LOC100489408, LOC100490986, LOC100491603, LOC100491773, LOC100492165, LOC100492603, LOC100494106,
LOC100494435, LOC100494741, LOC100494900, LOC100495200, LOC100495359, LOC100497808, LOC100497899, LOC101731511, LOC101732279, LOC105945483, LOC105947503, LOC116406634, LOC116406635, LOC116406636, MGC108322, MGC69353, MGC69416, MGC89174, XB5761350, XB5769266, XB5798854, XB5848842, XB5880541, XB5919979

Identifier: GO:0009410
Parent terms: is a response to chemical
Child terms with annotated genes: cellular response to xenobiotic stimulus (76)
